# 5-formyluracil DNA N-glycosylase activity

Organism: Schizosaccharomyces pombe
Source: Gene Ontology annotations
Aspect: molecular function
Evidence codes: IDA direct assay

Catalysis of the removal of 5-formyluracil bases by cleaving the N-C1' glycosidic bond between the oxidized pyrimidine and the deoxyribose sugar.

Genes annotated directly (1):
- nth1 (DNA endonuclease III): enables, IDA PMID:17641464

Identifier: GO:0034042
Synonyms: 5-foU DNA N-glycosylase activity
Parent terms: is a oxidized pyrimidine nucleobase lesion DNA N-glycosylase activity
